positive regulation of non-canonical Wnt signaling pathway
Homo sapiens, miEAA, miRPathDB GO Biological process mature

microRNAs (3):
hsa-miR-744-5p, hsa-let-7c-3p, hsa-miR-29a-3p
